PVALB+ CDK20+ Layer 1-2 GABAergic Neuron CL0000617
Homo sapiens, Enrichr library Azimuth Cell Types 2021

Set type: marker genes of a cell type
Resource: https://azimuth.hubmapconsortium.org/

Genes (10):
TAC1, NRP2, FGD5, PVALB, NDST4, MYO5B, SYT10, SYTL5, CDK20, KCNT2
